IRF2BPL
Homo sapiens, miEAA, miRTarBase mature

microRNAs (23):
hsa-miR-1-3p hsa-miR-1272 hsa-miR-1322 hsa-miR-141-3p hsa-miR-1910-3p hsa-miR-193a-3p hsa-miR-193b-3p hsa-miR-200a-3p hsa-miR-212-5p hsa-miR-2682-5p hsa-miR-3176 hsa-miR-34b-5p hsa-miR-3922-3p hsa-miR-4423-3p hsa-miR-449c-5p hsa-miR-4715-3p hsa-miR-615-3p hsa-miR-6511a-5p hsa-miR-6757-3p hsa-miR-6808-5p hsa-miR-6893-5p hsa-miR-92a-3p hsa-miR-940
